Organism: Homo sapiens
Source: miEAA, miRWalk GO mature

microRNAs (20):
hsa-miR-320a-3p, hsa-miR-96-5p, hsa-miR-615-3p, hsa-miR-100-5p, hsa-miR-186-5p, hsa-miR-19a-3p, hsa-miR-423-3p, hsa-miR-124-3p, hsa-miR-92a-3p, hsa-miR-7-5p, hsa-miR-181a-5p, hsa-miR-324-3p, hsa-miR-877-3p, hsa-miR-122-5p, hsa-miR-29c-3p, hsa-miR-301a-3p, hsa-miR-769-3p, hsa-miR-1-3p, hsa-let-7b-5p, hsa-miR-16-5p

microRNA set: GO0006621 protein retention in er lumen
